GO term: protein localization to microtubule plus-end
Species: Drosophila melanogaster
Database: Gene Ontology annotations
Description: A process in which a protein is transported to, or maintained in, a location at a microtubule plus-end.
Identifier: GO:1904825
Synonyms: protein localisation to microtubule plus-end
Parent terms: is a protein localization to microtubule end
Aspect: biological process
Evidence codes: IBA biological aspect of ancestor

Genes annotated directly (1):
- pigs (pickled eggs): involved in, IBA
